Hsp83 (Heat shock protein 83)
Drosophila melanogaster, TransmiR v3, ChIP-seq

Level 1: binding at a predicted promoter (109):
dme-mir-4949, dme-mir-2a-1, dme-mir-4956, dme-mir-279, dme-mir-998, dme-mir-2493, dme-mir-1006, dme-mir-4954, dme-mir-252, dme-mir-2498, dme-mir-4943, dme-mir-9374, dme-mir-2282, dme-mir-4983, dme-mir-1009, dme-mir-4967, dme-mir-3643, dme-mir-4978, dme-mir-3642, dme-mir-275, dme-mir-9379, dme-mir-4971, dme-mir-9371, dme-mir-9388, dme-mir-8,
dme-mir-995, dme-mir-991, dme-mir-4964, dme-mir-13b-2, dme-mir-4946, dme-mir-1013, dme-mir-277, dme-mir-4913, dme-mir-10404, dme-mir-966, dme-mir-11182, dme-mir-1001, dme-mir-9384, dme-mir-4974, dme-mir-4985, dme-mir-283, dme-mir-2281, dme-mir-4944, dme-mir-308, dme-mir-986, dme-mir-4918, dme-mir-iab-4, dme-mir-375, dme-mir-9c, dme-mir-4957,
dme-mir-992, dme-let-7, dme-mir-9377, dme-mir-4948, dme-mir-7, dme-mir-125, dme-mir-278, dme-mir-1012, dme-mir-2489, dme-mir-4962, dme-mir-4955, dme-mir-4953, dme-mir-184, dme-mir-276a, dme-mir-3644, dme-mir-3641, dme-mir-1005, dme-mir-4980, dme-mir-311, dme-mir-2a-2, dme-mir-967, dme-mir-14, dme-mir-281-1, dme-mir-996, dme-mir-4958,
dme-mir-305, dme-mir-281-2, dme-mir-9382, dme-mir-315, dme-mir-4968, dme-mir-4951, dme-mir-9b, dme-mir-12, dme-mir-2b-2, dme-mir-4972, dme-mir-33, dme-mir-4940, dme-mir-282, dme-mir-317, dme-mir-313, dme-mir-2492, dme-mir-11, dme-mir-4987, dme-mir-4965, dme-mir-2b-1, dme-mir-1003, dme-mir-100, dme-mir-312, dme-mir-79, dme-mir-988,
dme-mir-306, dme-mir-34, dme-mir-10, dme-mir-190, dme-mir-310, dme-mir-4984, dme-mir-284, dme-mir-304, dme-mir-307a
